Spodoptera exigua: curated Gene Ontology annotations
Source: UniProt-GOA
Evidence codes: ISS sequence or structural similarity

cytoplasm (cellular component, GO:0005737)
- eIF-5A (Eukaryotic translation initiation factor 5A): located in, ISS
